# dimethylallyltranstransferase activity

Organism: Drosophila melanogaster
Source: Gene Ontology annotations
Aspect: molecular function
Evidence codes: IBA biological aspect of ancestor

Catalysis of the reaction: dimethylallyl diphosphate + isopentenyl diphosphate = (2E)-geranyl diphosphate + diphosphate.

Genes annotated directly (1):
- Fpps (Farnesyl pyrophosphate synthase): enables, IBA

Identifier: GO:0004161
Synonyms: dimethylallyltransferase activity; geranyl diphosphate synthase activity
Parent terms: is a prenyl diphosphate synthase activity
